# Inositol Metabolism

Organism: Mus musculus
Source: SMPDB, Enrichment Map gene sets
Note: members projected from human orthologs

Genes (21):
Ambra1, Becn1, Fig4, Impa1, Inpp1, Inpp4a, Ipmk, Ippk, Isyna1, Itpk1, Itpka, Minpp1, Miox, Pi4ka, Pik3c3, Pik3ca, Pik3r4, Pikfyve, Plcd3, Ptpmt1, Vac14

Identifier: SMP0000011
